Organism: Saccharomyces cerevisiae S288C
Source: Saccharomyces Genome Database phenotype annotations

Genes whose perturbation gives this phenotype (28):
- UTP20 (Utp20p): repressible, classical genetics PMID:15590835
- RIM4 (Rim4p): null, classical genetics, undetectable levels of SPS1 mRNA, a middle sporulation transcript PMID:10806425; null, classical genetics, undetectable levels of SPS2 mRNA, a middle sporulation transcript PMID:10806425
- NOC4 (ribosome biosynthesis protein NOC4): repressible, classical genetics PMID:15590835
- IME1 (transcription factor IME1): null, homozygous diploid, lack of induction of RIM4 mRNA in the null mutant after transfer to sporulation medium PMID:11713679
- GCR2 (Gcr2p): null, classical genetics PMID:15789351
- UTP13 (U3 snoRNA-associated protein UTP13): repressible, classical genetics PMID:15489292
- UTP14 (Utp14p): repressible, classical genetics PMID:15489292
- PWP2 (snoRNA-binding rRNA-processing protein PWP2): repressible, classical genetics PMID:15590835; repressible, classical genetics PMID:15489292; repressible, classical genetics PMID:17515605
- RPM2 (ribonuclease P): reduction of function, classical genetics, mutant exhibits accumulation of precursors with unprocessed 5' ends PMID:1409716; reduction of function, classical genetics, mutant exhibits accumulation of precursors with unprocessed 5' ends PMID:11522833; reduction of function, classical genetics, mutant exhibits accumulation of unprocessed precursor with both 5' and 3' extensions PMID:11522833
- CBP1 (Cbp1p): conditional, classical genetics, elevated temperature (36°C) PMID:8307338
- UTP6 (snoRNA-binding rRNA-processing protein UTP6): repressible, classical genetics PMID:15489292
- BDF1 (chromatin-binding protein BDF1): conditional, classical genetics, elevated temperature (37°C), transcription of U4* snRNA is blocked at the non-permissive temperature PMID:7816623
- NOP14 (snoRNA-binding rRNA-processing protein NOP14): repressible, classical genetics PMID:15489292
- UTP18 (Utp18p): repressible, classical genetics PMID:15590835
- UTP7 (Utp7p): repressible, classical genetics PMID:15590835; repressible, classical genetics PMID:15489292
- MSS116 (ATP-dependent RNA helicase): null, classical genetics, COX1 aI5gamma intron is not spliced PMID:21045551
- FZF1 (Fzf1p): reduction of function, classical genetics, transcription of YHB1 mRNA is abolished in the mutant with the first zinc-finger mutated, with or wi PMID:34245655
- NOP1 (rRNA methyltransferase NOP1): repressible, classical genetics PMID:1825809
- MATALPHA1 (transcriptional co-activator mating type protein alpha): null, classical genetics PMID:6337727
- EMG1 (18S rRNA pseudouridine methyltransferase): repressible, classical genetics PMID:15590835
- AFT1 (DNA-binding transcription factor AFT1): null, classical genetics, iron-free, levels of FET3 mRNA are negligible under conditions of iron deprivation, and are unaffected by addit PMID:7720713; null, classical genetics, iron-free, levels of FRE1 mRNA are negligible under conditions of iron deprivation, and are unaffected by addit PMID:7720713; null, classical genetics, iron-free, levels of FRE2 mRNA are negligible under conditions of iron deprivation, and are unaffected by addit PMID:7720713
- DIP2 (snoRNA-binding rRNA-processing protein DIP2): repressible, classical genetics PMID:15489292
- BI4 (intron-encoded RNA maturase bI4): null, classical genetics PMID:6207024
- MPP10 (rRNA-processing protein MPP10): repressible, classical genetics PMID:9315638
- SAS10 (rRNA-processing protein SAS10): repressible, classical genetics PMID:15489292
- MAK31 (Mak31p): null, classical genetics, 4.6 kb LA-dsRNA virus is not maintained PMID:12684875
- VIP1 (inositol polyphosphate kinase VIP1): null, classical genetics, SC-inositol, PHO84 mRNA expression is abolished in the null mutant PMID:42567923
- UTP11 (rRNA-processing protein UTP11): repressible, classical genetics PMID:15489292

Phenotype: RNA accumulation: absent
Abundance of a specified RNA or class of RNAs.
